# developmental and epileptic encephalopathy 52

Organism: Mus musculus
Source: Alliance of Genome Resources disease annotations
Evidence codes: IEA electronic annotation

A developmental and epileptic encephalopathy characterized by infantile onset of refractory seizures and global neurological development delay, and intellectual disability that has material basis in homozygous or compound heterozygous mutation in the SCN1B gene on chromosome 19q13.

Associated genes (1):
- Scn1b (sodium channel, voltage-gated, type I, beta): implicated via orthology, IEA based on SCN1B (Hsa)

Identifier: DOID:0080455
Synonyms: DEE52; early infantile epileptic encephalopathy 52; EIEE52
Parent terms: is a early infantile epileptic encephalopathy; is a autosomal recessive disease; is a developmental and epileptic encephalopathy
